Organism: Mus musculus
Source: miEAA, GO Annotations indirect mature

microRNAs (48):
- mmu-miR-1941-3p
- mmu-miR-669m-3p
- mmu-miR-205-5p
- mmu-miR-466d-5p
- mmu-miR-30e-5p
- mmu-miR-466a-5p
- mmu-miR-155-5p
- mmu-miR-467f
- mmu-miR-539-5p
- mmu-miR-297c-5p
- mmu-miR-142a-5p
- mmu-miR-466k
- mmu-miR-466l-5p
- mmu-miR-680
- mmu-miR-690
- mmu-miR-1187
- mmu-miR-3062-5p
- mmu-miR-466f-3p
- mmu-miR-9-5p
- mmu-miR-106b-5p
- mmu-miR-3059-5p
- mmu-miR-15a-5p
- mmu-miR-369-3p
- mmu-miR-149-5p
- mmu-miR-466n-3p
- mmu-miR-410-3p
- mmu-miR-466p-5p
- mmu-miR-466i-5p
- mmu-miR-344e-3p
- mmu-miR-340-5p
- mmu-miR-741-3p
- mmu-miR-1198-5p
- mmu-miR-203-5p
- mmu-miR-344d-3p
- mmu-miR-185-5p
- mmu-miR-200a-3p
- mmu-miR-34b-5p
- mmu-miR-374b-5p
- mmu-miR-434-3p
- mmu-miR-297a-5p
- mmu-miR-17-5p
- mmu-miR-324-3p
- mmu-miR-297b-5p
- mmu-miR-451a
- mmu-miR-301b-3p
- mmu-miR-20a-5p
- mmu-miR-511-3p
- mmu-miR-466e-5p

microRNA set: anterior/posterior axis specification (GO:0009948)
